Organism: Drosophila melanogaster
Source: FlyBase phenotype annotations (phenotypic class, or the anatomical structure affected)

Genes whose perturbation gives this phenotype (37):
- Akt (Akt kinase): Akt<9> PMID:24191061
- Alk (Anaplastic lymphoma kinase): Alk<10> PMID:20701765
- Arp3 (Actin-related protein 3): Arp3<EP3640> PMID:18003739
- bib (big brain): bib<1> PMID:8049469
- blow (blown fuse): blow<2>; blow<1>; blow<1> PMID:18003739
- Ced-12 (Ced-12): Ced-12<c06760> PMID:18163987; Ced-12<8C6> PMID:18163987
- fzr (fizzy-related): fzr<J053> (late embryonic stage) PMID:29898917; fzr<G0326> (late embryonic stage) PMID:29898917; fzr<H089> (late embryonic stage) PMID:29898917; 3 more
- Hem (HEM-protein): Hem<J4-48> PMID:18003739; Hem<J4-48> PMID:17306790; Hem<J4-48> PMID:21098115
- hoip (hoi-polloi): hoip<1> PMID:26293307
- htl (heartless): htl<80> PMID:9187139
- lmd (lame duck): lmd<A388> PMID:11782407
- mam (mastermind): mam<8> PMID:8049469
- mbc: mbc<C1> PMID:7635046; mbc<C1> PMID:18003739; mbc<C1> PMID:19463947; 13 more
- Mef2 (Myocyte enhancer factor 2): Mef2<P544> PMID:8893020; Mef2<22-21> PMID:8893020
- mib2 (mind bomb 2): mib2<1> PMID:18216171
- mTor (mechanistic Target of rapamycin): mTor<2L1> PMID:24191061
- N (Notch): N<55e11> PMID:8049469
- neur (neuralized): neur<11> PMID:8049469
- Pak3 (Pak3): Pak3<del> PMID:23007650
- Pax (Paxillin): Pax<Δ1> PMID:20708593
- Pfk (Phosphofructokinase): Pfk<06339>
- Pglym78 (Phosphoglyceromutase 78): Pgam1<G4159> PMID:24191061
- PyK (Pyruvate kinase): Pyk<rQ178>
- Rac2 (Rac2): Rac2<Δ> PMID:11919634
- raw (raw): raw<1> PMID:22114909
- rols (rolling pebbles): rols<A490.2M3> PMID:11748142; rols<XX117> PMID:11748142; rols<T627> PMID:18003739; 6 more
- rst (roughest): rst<hs.18ZΔ3.1> PMID:11684659
- SCAR (SCAR): SCAR<k13811> (germline clone) PMID:18003739; SCAR<Δ37> PMID:18003739; SCAR<Δ37> PMID:22992459; 1 more
- Sin3A (Sin3A): Sin3A<EP2387> PMID:25088419; Sin3A<e64> PMID:25088419
- sing (singles bar): sing<23> PMID:17537424
- siz (schizo): Iqsec<T1032> PMID:14505574; Iqsec<T1032> PMID:18003739; Iqsec<C1-28> PMID:22595515; 1 more
- sls (sallimus): sls<C872> PMID:10934048; sls<e90> PMID:11062264; sls<g65> PMID:11062264
- sns (sticks and stones): sns<20-5> PMID:18245830; sns<XB3> PMID:18003739; sns<4.3> PMID:22992459; 3 more
- Tpi (Triose phosphate isomerase): Tpi<EY11806>
- Vrp1 (Verprolin 1): Vrp1<f06715> PMID:22992459; Vrp1<S1946> PMID:21098115; Vrp1<D30> PMID:21098115; 1 more
- WASp (WASp): WASp<3> PMID:17419995; WASp<3D3-035> PMID:17306790
- wg (wingless): wg<l-17> PMID:8905296

Further genes annotated to more specific terms (12):
- Apc2 (Adenomatous polyposis coli 2)
- betaTub85D (beta-Tubulin at 85D)
- bsd (back seat driver)
- Delta (delta)
- foi (fear-of-intimacy)
- hh (hedgehog)
- jeb (jelly belly)
- pcs (parcas)
- sim (single-minded)
- tin (tinman)
- ttk (tramtrack)
- vnd (ventral nervous system defective)

Phenotype: embryonic myoblast
Muscle progenitor cell of the embryo. Prior to myoblast fusion, two types can be distinguished: fusion competent and muscle founder cells.
Identifier: FBbt:00000463
Parent terms: is a developing embryonic structure; is a myoblast; part of presumptive embryonic/larval muscle system
Child terms with annotated genes: muscle founder cell (22); fusion competent cell (13)
